# cellular response to low-density lipoprotein particle stimulus (GO:0071404)

Organism: Rattus norvegicus
Source: miEAA, GO Annotations indirect mature

microRNAs (9):
rno-miR-132-3p, rno-miR-290, rno-miR-27a-5p, rno-miR-124-3p, rno-miR-338-3p, rno-miR-542-3p, rno-miR-125a-5p, rno-miR-664-3p, rno-miR-29b-3p
